wds (will die slowly)
Drosophila melanogaster, TransmiR v3, ChIP-seq

Level 1: binding at a predicted promoter (6):
- dme-mir-281-2
- dme-mir-7
- dme-mir-10404
- dme-mir-281-1
- dme-mir-308
- dme-mir-2493
